Organism: Homo sapiens
Source: Gene Ontology annotations
Aspect: biological process
Evidence codes: IEA electronic annotation; ISS sequence or structural similarity

Genes annotated directly (1):
- SLC17A8 (solute carrier family 17 member 8): involved in, ISS; IEA

GO term: regulation of acetylcholine uptake
Any process that modulates the frequency, rate or extent of the directed movement of the neurotransmitter acetylcholine into a cell.
Identifier: GO:0051631
Synonyms: regulation of acetylcholine import
Parent terms: is a regulation of amine transport
Regulates: regulates acetylcholine uptake
